Organism: Homo sapiens
Source: Harmonizome dataset COMPARTMENTS Text-mining Protein Localization Evidence Scores
Set type: cellular component
Association: protein-cellular component associations from automated text-mining of biomedical literature
Measurement: association by text-mining

Genes (13):
- AGPS (alkylglycerone phosphate synthase)
- USP2 (ubiquitin specific peptidase 2)
- SRM (spermidine synthase)
- USP1 (ubiquitin specific peptidase 1)
- ACP3 (acid phosphatase 3)
- PDC (phosducin)
- GP2 (glycoprotein 2)
- ODC1 (ornithine decarboxylase 1)
- TTR (transthyretin)
- LAP3 (leucine aminopeptidase 3)
- DNAH8 (dynein axonemal heavy chain 8)
- ATP11A (ATPase phospholipid transporting 11A)
- RNASEH2A (ribonuclease H2 subunit A)

Gene list: intine
The innermost of the major layers of the pollen grain wall which underlies the exine and borders the cytoplasm. (Gene Ontology, GO_0043678)
